StemCell_Lian07_20genes_hESCoverhESC-derivedMSC
Homo sapiens, GeneSigDB

Table 1b. Surface antigen gene expression  from a list of top 20 highly expressed genes encoding for putative membrane proteins in either hESCMSCs or hESCs: (Highly expressed membrane proteins in hESC over hESC-derived MSC) Highly expressed surface antigen encoding genes in hESC-derived MSCs or their parental hESCs. (Highly expressed membrane proteins in hESC over hESC-derived MSC) Based on gene expression analysis by microarray hybridization (Tables 1 and 2  supplemental data 3)  the top 20 genes that were highly expressed in hESC-derived MSCs (HuES9. E1  HuES9. E3  and H1. E2) versus hESCs (HuES9  H1 and Hes3 hESCs) and vice versa.

Tissue: Stem Cell
Study organism: Human
Platform: Illumina HumanWG 6 V1
Source paper: PMID 17053208, table1b1

Genes (20):
- ADCY1 (adenylate cyclase 1)
- ADGRG2 (adhesion G protein-coupled receptor G2)
- CD24P4 (CD24 molecule pseudogene 4)
- CLDN3 (claudin 3)
- CNTN1 (contactin 1)
- EPCAM (epithelial cell adhesion molecule)
- FGFR3 (fibroblast growth factor receptor 3)
- FGFR4 (fibroblast growth factor receptor 4)
- FZD3 (frizzled class receptor 3)
- GPM6B (glycoprotein M6B)
- GPRC5C (G protein-coupled receptor class C group 5 member C)
- HTR3A (5-hydroxytryptamine receptor 3A)
- IL17RB (interleukin 17 receptor B)
- KCNS3 (potassium voltage-gated channel modifier subfamily S member 3)
- NMRK2 (nicotinamide riboside kinase 2)
- PCDH1 (protocadherin 1)
- PODXL (podocalyxin like)
- PROM1 (prominin 1)
- PTPRZ1 (protein tyrosine phosphatase receptor type Z1)
- SORL1 (sortilin related receptor 1)
